# Endometrial Progenitor cell:Endometrium

Organism: Homo sapiens
Source: Enrichr library CellMarker Augmented 2021
Set type: marker genes of a cell type
Resource: http://biocc.hrbmu.edu.cn/CellMarker/

Genes (100):
- ABCB8 (ATP binding cassette subfamily B member 8)
- ABHD8 (abhydrolase domain containing 8)
- ACAP3 (ArfGAP with coiled-coil, ankyrin repeat and PH domains 3)
- ACO2 (aconitase 2)
- AGAP3 (ArfGAP with GTPase domain, ankyrin repeat and PH domain 3)
- ALDH4A1 (aldehyde dehydrogenase 4 family member A1)
- ANKRD52 (ankyrin repeat domain 52)
- AP3D1 (adaptor related protein complex 3 subunit delta 1)
- ARFGAP1 (ARF GTPase activating protein 1)
- ATP13A2 (ATPase cation transporting 13A2)
- B4GALT2 (beta-1,4-galactosyltransferase 2)
- B4GAT1 (beta-1,4-glucuronyltransferase 1)
- BAG6 (BAG cochaperone 6)
- CCDC106 (coiled-coil domain containing 106)
- CENPB (centromere protein B)
- CLPTM1 (CLPTM1 regulator of GABA type A receptor forward trafficking)
- CLSTN1 (calsyntenin 1)
- CLUH (CLUH binding protein of NUMT mRNA)
- CUL7 (cullin 7)
- DCTN1 (dynactin subunit 1)
- DVL1 (dishevelled segment polarity protein 1)
- ENDOG (endonuclease G)
- ERI3 (ERI1 exoribonuclease family member 3)
- EVI5L (ecotropic viral integration site 5 like)
- FAM219A (family with sequence similarity 219 member A)
- FXR2 (FMR1 autosomal homolog 2)
- GIT1 (GIT ArfGAP 1)
- GPS1 (G protein pathway suppressor 1)
- GRINA (glutamate ionotropic receptor NMDA type subunit associated protein 1)
- HRAS (HRas proto-oncogene, GTPase)
- HSPBP1 (HSPA (Hsp70) binding protein 1)
- IGSF8 (immunoglobulin superfamily member 8)
- INTS1 (integrator complex subunit 1)
- IPO13 (importin 13)
- IRF2BP1 (interferon regulatory factor 2 binding protein 1)
- KLC2 (kinesin light chain 2)
- LONP1 (lon peptidase 1, mitochondrial)
- LRRC14 (leucine rich repeat containing 14)
- LRRC20 (leucine rich repeat containing 20)
- LSS (lanosterol synthase)
- LZTR1 (leucine zipper like post translational regulator 1)
- MAPRE3 (microtubule associated protein RP/EB family member 3)
- MAST2 (microtubule associated serine/threonine kinase 2)
- MEGF8 (multiple EGF like domains 8)
- MLLT1 (MLLT1 super elongation complex subunit)
- MON1A (MON1 vesicular trafficking associated A)
- NACC1 (nucleus accumbens associated 1)
- NCDN (neurochondrin)
- NDUFV1 (NADH:ubiquinone oxidoreductase core subunit V1)
- NEURL4 (neuralized E3 ubiquitin protein ligase 4)
- NFE2L1 (NFE2 like bZIP transcription factor 1)
- NUDCD3 (NudC domain containing 3)
- OGDH (oxoglutarate dehydrogenase)
- PC (pyruvate carboxylase)
- PCBP4 (poly(rC) binding protein 4)
- PCYT2 (phosphate cytidylyltransferase 2, ethanolamine)
- PELI3 (pellino E3 ubiquitin protein ligase family member 3)
- PEX10 (peroxisomal biogenesis factor 10)
- PEX14 (peroxisomal biogenesis factor 14)
- PEX5 (peroxisomal biogenesis factor 5)
- PKD1 (polycystin 1, transient receptor potential channel interacting)
- PLEKHM2 (pleckstrin homology and RUN domain containing M2)
- PLXNA1 (plexin A1)
- POLDIP2 (DNA polymerase delta interacting protein 2)
- POLRMT (RNA polymerase mitochondrial)
- POMGNT1 (protein O-linked mannose N-acetylglucosaminyltransferase 1 (beta 1,2-))
- PPP2R1A (protein phosphatase 2 scaffold subunit Aalpha)
- PPP2R5D (protein phosphatase 2 regulatory subunit B'delta)
- PSMD3 (proteasome 26S subunit, non-ATPase 3)
- PTGES2 (prostaglandin E synthase 2)
- PTOV1 (PTOV1 extended AT-hook containing adaptor protein)
- PTPN23 (protein tyrosine phosphatase non-receptor type 23)
- RCC1L (RCC1 like)
- RING1 (ring finger protein 1)
- RNF187 (ring finger protein 187)
- SBF1 (SET binding factor 1)
- SCAF1 (SR-related CTD associated factor 1)
- SCRIB (scribble planar cell polarity protein)
- SCYL1 (SCY1 like pseudokinase 1)
- SGTA (small glutamine rich tetratricopeptide repeat co-chaperone alpha)
- SLC25A22 (solute carrier family 25 member 22)
- SLC33A2 (solute carrier family 33 member 2)
- SMG5 (SMG5 nonsense mediated mRNA decay factor)
- SMYD5 (SMYD family member 5)
- SNTA1 (syntrophin alpha 1)
- TAB1 (TGF-beta activated kinase 1 (MAP3K7) binding protein 1)
- TAOK2 (TAO kinase 2)
- THAP4 (THAP domain containing 4)
- TMEM184B (transmembrane protein 184B)
- TMEM201 (transmembrane protein 201)
- TMEM94 (transmembrane protein 94)
- TNPO2 (transportin 2)
- TPRN (taperin)
- UBA1 (ubiquitin like modifier activating enzyme 1)
- UBQLN4 (ubiquilin 4)
- USP5 (ubiquitin specific peptidase 5)
- WDR24 (WD repeat domain 24)
- WIZ (WIZ zinc finger)
- ZDHHC8 (zDHHC palmitoyltransferase 8)
- ZNF768 (zinc finger protein 768)
